Autistic Disorder
Homo sapiens, Enrichr library DisGeNET

Set type: genes associated with a disease
Resource: https://www.disgenet.org

Genes (673):
NOS2, AKR1A1, PPCDC, PAX3, PC, SEMA3A, AVPR1A, BRINP1, HTT, SLC27A3, TP53, CUX1, HYDIN, CUL7, SLC9A9, CBS, RFC1, DBH, EPS8, ZNF827, TG, MET, MTHFD1, NRP2, DSCAM,
NLGN4Y, EPHB2, DRP2, EHMT1, PCDH19, SLC39A11, SLC7A5, NOS1, MBD3, ERBB4, HLA-G, RIMS1, SRC, STXBP1, DRD3, SLC27A4, HCA1, MUL1, FARP2, GTF2I, SORCS1, CSDE1, RAPGEF4, VWA8, MLPH,
CACNB2, VIP, PECAM1, OXT, KATNAL2, SND1, PRL, RPL10, DRD2, ATP2B2, HTC2, DLGAP2, TPH1, RAC1, CNTNAP1, COMT, CHL1, DAO, CTNNB1, RORA, CTNND2, ROBO3, SLC1A2, GSTM5, KCNMA1,
GNB1L, ODAD4, YWHAZ, CDH13, PAH, SPX, CAT, ABAT, FAM107B, CYP19A1, MTOR, ROBO4, MBP, GABBR1, GALNT14, DLX2, SDK1, PIK3CD, ASIC2, GLO1, TSPAN32, MAK16, SDC2, MAOB, KCNJ1,
CADPS2, TMLHE, UPF3B, ACE, PRLR, ASL, CDKAL1, PCSK6, GRIA1, PRKCB, MIR23A, AMPD1, ABO, ATRX, SLC6A3, RAI1, HTR4, EN2, CACNA1G, AKT1, ACAN, LAMB1, INPP1, NTF4, CMAS,
MAPK3, TBR1, STMN4, MACROD2-AS1, LASP1, SHANK2, TF, MAPK8IP2, RBMS3, CHURC1, ADA, SCN8A, APP, SP1, IGFBP3, EGR2, SLC25A1, HTR5A, XDH, MAGEL2, LMX1B, NTS, CADM2, SLC22A15, WNT2,
STX1A, TDO2, ZMYND11, PHF8, AUTS1, RELN, TMEM132B, CDH17, CDH10, DYM, SLC44A3-AS1, STK39, HOXA1, GJA1, HLA-A, SCN3A, FMR1-IT1, PNO1, GABRA3, TSC1, LEP, MRTFB, SLC19A1, SYNGAP1, SCN7A,
ADNP, CSMD3, PPP2R5D, SNTG2, EP300, FAP, C4B, ACSL4, ACACA, ZBTB20, FXR2, HOXB1, HDLBP, GABRA1, UPP2, TBL2, DNASE1L3, CNTN3, IL1RAPL2, JMJD1C, SLC12A3, NHS, GLUL, IL13, CHDS3,
OGG1, PRDM16, IL17A, DLD, FBXO40, ALDH1A3, GABRB1, SIK1, SETDB1, CXXC1, PIK3CG, SSTR5, BCL2, MYO1D, PCLO, ROBO1, IL6, ANKRD11, NDUFA5, FOXN1, PRKAR1A, ADM, SLC6A8, JAKMIP1, GSTP1,
CHD7, ACY1, ALDH5A1, SLC9A6, ITGA4, MED13L, PTEN, GRM8, SHANK3, TPTE, MIR137, MBD5, AVP, DUSP15, NT5E, SLC1A3, CNR2, PCDH9, SPRY3, EXT1, DGCR6, CCN6, SOD1, SCN2A, MTR,
PER1, GRM5, MED12, HTN1, RASGRF1, ST8SIA2, BAZ1B, FBXO15, HSD17B6, MACROD2, SCN1A, SMARCA1, FAN1, NLGN3, FLCN, PDE4D, PASK, IL2, RBFOX1, SNAP25, DAB2, SLC40A1, NETO1, NRAS, OPHN1,
GHR, TSC2, SST, GRIA2, CDH8, IFNG, MIF, MBD6, MBD1, ZNF778, IQSEC2, TAS2R1, PARD3B, SLC25A12, GRIN2B, FOXP2, DOCK4, SLC23A2, GABBR2, MRC1, YEATS2, TRPC6, ZNF277, CTSD, TNF,
DLG3, CHRNA4, EIF4E, AKAP8L, PSD, CRK, WT1, NUFIP2, NCAM1, POTEF, NRXN3, CNTF, CS, UPB1, TXNRD1, NCS1, SEM1, GSPT2, ELN, DPP4, FAM120C, GATM, SOS1, NSD3, HTR1D,
DLG4, APELA, SERPINE1, KIR3DL1, HIP1, FRMPD4, GC, GABRD, NR1I2, CRKL, SETD2, PITX1, MCC, CELF6, ARSD, FCRL6, BANF1, GJA5, LZTR1, KCND2, NIPA1, PAFAH1B1, BST1, ARX, CALCA,
DNMT3A, IGF1, ACADSB, ADORA2A, SEZ6L2, PON1, RERE, LXN, AREG, SET, GRIP1, GEM, GRPR, DNAAF4, FAM43A, NAGA, CACNA1H, F2RL1, NBEA, CLOCK, GRIK2, BCAS2, MBD4, PAX6, SLC12A6,
DAB1, OMA1, PCDH11Y, IGF2, PCDH15, IL5, GRIK4, MTF1, SLC52A1, DLX1, GABRA2, AKAP8, BMP4, CREBBP, AFF2, VLDLR, MECP2, CBLL2, ENPEP, STATH, SYN3, CNTNAP5, SEMA3E, HOXD11, GPX1,
ADSL, RNF40, POLG, APRT, PLEKHG3, MAOA, UCP3, HTR1B, CDH9, TBX1, DIXDC1, PRF1, CSF2, HPD, GUCY1A2, TCF4, ARID1B, ITGA6, WDFY3, CLIP1, GPR155, DRD4, SHANK1, CLIP2, CP,
IL18, MAP2, GABRA5, SDS, OTX1, GABRB2, TESC, MPDZ, RAB11FIP5, PTDSS1, CLK2, CNTNAP2, DNTT, DMD, HMGN1, PTENP1, CEP290, LRP2, RAB39B, EHD1, CASK, CHRNB2, LAMC2, PTPRZ1, SLC2A4RG,
NF1, CACNA1C, RYR2, ERG, RNF8, NRXN1, NEDD4, GAD2, PTGS2, GSTM1, ZNF674, CYFIP1, DDC, BTD, SH3TC2, RPP25, BDNF, FOXP1, XIRP2, HTR3A, LIPG, OXTR, AGER, XPC, ATP10A,
ARHGAP32, SMAD4, DIAPH3, YWHAE, ARHGEF2, RAB3A, AGAP1, MCPH1, FAM135B, SCT, NLGN4X, KCTD13, HNF1B, MTHFR, ITGAV, BCKDK, MAPK1, ASMT, AHI1, WNK3, NPTX2, ITPR3, SIN3A, KDM5C, TYR,
SYN1, COP1, MIR106B, DYRK1A, SKI, TRIM33, FXR1, STS, SLC1A1, SETBP1, RBM8A, YEATS2-AS1, ANK3, PCDH10, VPS13B, CHRNA7, MFGE8, SLC18A1, RASSF5, STXBP6, AUTS2, WAC, TCN2, GAD1, AQP4,
TPH2, SRRM2, NLGN1, MCHR2, DLX6, ATD, IL4, SCAMP5, CADM1, APC, HLA-DRB1, ATF6, CACNA1A, CDKL5, HTR2A, HTR3C, PREX1, AP1S2, LAMA1, AR, ZBTB16, SLC35G1, ALDH2, UBE2H, NLGN2,
EGF, TSNAX, RBM45, UBE3A, PRODH, XPO1, IL1RN, EIF3A, ASTN2, HRAS, MEF2C, KCNAB2, DPYD, PLAUR, TAF1C, AGO2, HOMER1, PLA2G4A, ADRB2, TNC, OPRM1, PVALB, PTBP1, SLC22A3, AMBRA1,
SH2B1, DHCR7, ESR2, NELL1, FMR1, AKAP1, POMC, ROBO2, EIF4EBP2, IL10, NPAS2, GZMB, GABRA4, DPYSL2, MARK1, NSD1, RFC2, TUBGCP5, RPH3AL, FOXG1, PIK3CB, NOTCH1, LRP8, LTA, RYR3,
MT-CYB, ITGB3, ACAD8, GABRG1, VEGFA, GJA8, PRKN, ZNF804A, NTNG2, CAPS2, IL15, GPR37, PART1, SYNE2, PLD5, POU6F2, SLC6A4, GRIN2A, PTLS, GTF2IRD1, FER, SNRPN, HEPACAM, DEAF1, IMMP2L,
NRCAM, DISC1, RIMS3, NTNG1, NRXN2, DEL11P13, CNTN4, AGT, IL1RAPL1, THY1, REEP3, LSG1, GH1, PDE4A, NTRK2, DNER, FAAH, CHD8, MEF2A, PRICKLE2, SYN2, CDK5, MAGED1, ACTB, PDE4B,
GABRB3, NTF3, BMS1, CACNA1D, PTCHD1, ZNF407, DIPK2A, CYP2D6, CD38, NRG1, APBA2, VSX1, REN, LIMK1, TNFRSF1B, PIK3CA, APOE, DHFR, DRD1, SEMA5A, PLP1, ATP5MC3, DNAAF3
